Organism: Homo sapiens
Source: miEAA, miRTarBase mature

microRNAs (32):
hsa-miR-4455, hsa-miR-3650, hsa-miR-6840-3p, hsa-miR-3689d, hsa-miR-4633-3p, hsa-miR-574-5p, hsa-miR-5197-5p, hsa-miR-6867-5p, hsa-miR-6500-5p, hsa-miR-6874-5p, hsa-miR-6803-5p, hsa-miR-6751-5p, hsa-miR-6842-5p, hsa-miR-7110-5p, hsa-miR-8064, hsa-miR-6752-5p, hsa-miR-6134, hsa-miR-6880-5p, hsa-miR-4643, hsa-miR-6499-3p, hsa-miR-4472, hsa-miR-6851-5p, hsa-miR-4447, hsa-miR-3622b-5p, hsa-miR-8485,
hsa-miR-4327, hsa-miR-6516-5p, hsa-miR-665, hsa-miR-4537, hsa-miR-455-3p, hsa-miR-6747-5p, hsa-miR-6835-5p

microRNA set: TXNL4B
